PLK3 (Homo sapiens): relations recorded in MSigDB transcription factor motif sets

PLK3 has its expression controlled by MAZ; PITX2; TFDP1.